# acebutolol pharmacodynamics pathway

Organism: Homo sapiens
Source: Rat Genome Database Pathway Ontology annotations
Evidence codes: EXP inferred from experiment

The pathway of acebutolol-target interaction and of the biochemical or physiological responses to drug. The drug is a selective antagonist of beta adrenergic type 1 receptor. Genetic variations can cause differences in the response of the organism to the drug.

Genes annotated directly: EXP from SMPDB (60):
ABCC8, TNNI1, ATP1A2, SNTA1, ABCC9, TNNI2, KCNIP2, ATP1B3, KCNJ11, SLC8A1, SNTB2, KCNJ8, CACNA1C, TPM2, KCNH2, DLG1, CALM1, ITPR1, KCNJ2, FXYD2, CHRM2, TPM1, TNNT1, KCNE2, SNTB1,
ATP2A2, KCNQ1, KCNJ5, ATP1B4, MYLK, TNNT2, ATP1A3, KCND3, ADRB1, PRKACA, TNNC1, ATP1B2, AGTR1, KCNJ3, KCNA5, CACNA1H, ATP1B1, PLN, CACNB1, TNNI3, HCN4, CACNA2D2, PLCB1, ALG10B, KCNE1,
ATP1A1, SCN5A, KCNJ4, TNNT3, RYR2, PRKAR1A, KCNK1, ATP1A4, CACNA1G, TNNC2

Identifier: PW:0002171
Parent terms: is a acebutolol drug pathway
